Transcription factor: AR (androgen receptor)
Species: Homo sapiens
Database: ChEA3 tissue library, brain
Content: genes co-expressed with the factor in samples of this tissue

Co-expressed genes (300):
SNRPGP10, WASHC4, LDHAL6CP, HAT1, CCDC80, FABP7, ZNF84, PDPR, SRGAP2C, FAT1P1, TCF12, AASS, C6orf62, ZNF136, PTPRZ1, NHSL1, DBI, TFPI, SLC35F1, DCLRE1C, PRAMEF17, MAP3K1, SEPTIN11, RP11-451O13.1, RDH16,
MCOLN3, EYA4, CEP162, TP53INP1, PON2, AP002962.1, SLC10A4, PAICS, TPH2, PRKD3, PGM3, ANKRD10, SOX6, TECRL, C3orf70, KLHDC8A, HTRA4, NBPF14, SALL3, TRAPPC3L, RRM1, GEN1, CCDC122, CDK6, SPPL2A,
REXO1L1P, LCLAT1, SRSF3, FAM111A, CA5B, NBPF10, SPATA6, IGDCC4, DELEC1, CSNK1A1, SMC2, DUSP6, ADH4, CTSG, ACSM2A, RNF217, SPRY1, NXNL2, ZNF410, SRSF6, SLFN12L, TMTC3, PRR4, FAUP2, PHLDA2,
RP11-403D15.1, ZNF286A, ELOVL2, GNAI3, XRRA1, SOX4, SDCBP, RFTN2, POTEC, EYS, BZW1, NUSAP1, PATE4, BARD1, RHOJ, CDCA7L, STT3A, EPS8, NUP43, SLC30A7, RND3, FNDC3B, CHD9, ATAD2, SRGAP2B,
NEDD1, TIGD1, C18orf54, UPK3BL1, RP11-257K9.8, ASPM, ARHGAP15, CYSLTR1, ZNF665, PAXBP1, BEST3, ACSM2B, WEE1, EFHC1, ABCC9, SLC22A25, CIP2A, ADAM9, F2RL3, RPS27L, DDX52, DRC8, CACUL1, ITGB8, THOC2,
TTF2, IDH1, EFCAB3, ARHGAP40, PRH1, CYP20A1, TOR1AIP2, TTK, PLCE1, RP1-76C18.1, ABCA1, MORF4L1, CHD1, NME7, C1orf56, RDX, PSMB11, MIPEPP2, MTND4P1, TRAF3IP2, PARP15, PGBD2, LGSN, OFD1P5Y, GTF2IP7,
BMS1P1, WTAP, CKAP2, KIF20B, FAM76A, CAMK2D, PTCD3, PDE6A, TEX35, RPS26P21, RP11-402K9.1, SAR1A, HTN1, TSPAN6, GALR1, GSG1, LRRC74B, FABP2, SFT2D2, RP11-153M7.3, ADGRF1, CRACR2A, RP11-426K3.1, PCLAF, SCGN,
TMEM184A, LSM12, CTCFL, TMEM236, TIA1, MYOM3, ACOT9, CETN3, STC2, MARCKS, ANGPTL1, POLQ, CCDC125, NUP107, UGCG, VWA3B, ZNF268, RP11-58E21.1, ERVW-1, RPL26P35, EIF4E, VGLL3, ETNK1, REV3L, STXBP4,
ZFX, GNG12, IL21R, PTAR1, PAN3, ESCO2, CDK1, L3HYPDH, REST, RBL1, BRD8, HCAR1, PARPBP, BMPR1B, HRH4, RPS27A, SMAGP, MORC4, ABO, RP11-500M8.7, OR4A14P, AMD1P4, ZNF684, C4BPB, B3GALT1,
SACK1F, CENPE, RP11-749H20.3, SEC22B, TCAF2, ATP8B1, MAPK1IP1L, TRPM7, TOP2A, ADAMTS3, LINC02898, RESF1, RANBP17, RP11-268I9.1, FBXO48, MIER1, TMEM33, EIF1AY, MAML2, ENAH, ARHGAP18, PSMA4, NUDT19, SEL1L3, FZD3,
ADNP, RARS1, CNKSR3, BCAR3, HAUS6, BRIP1, LAMA4, WHAMMP3, PPP1CB, LARP4, ATAD5, ETV4, KIR3DX1, MAGT1, OR7E162P, CMTR2, RP4-635E18.9, RP11-460G11.2, IQCF3, IFT81, LARS1, KIF18A, RP11-307A17.2, DERL2, CRB1,
MKI67, ARHGAP11B, OLA1P3, NBEAL1, STIM2, RIN2, TNFRSF9, RARS2, SEMA5A, ZC3HAV1, NDC80, FAM111B, MAB21L3, ANKLE1, SAR1B, PSMA2, IARS2P1, KDM5A, MDM4, B3GALNT2, BICC1, CRK, ETV5, ORC4, CAPZA1
